Organism: Caenorhabditis elegans
Source: WormEnrichr library GO Biological Process 2018
Set type: genes annotated to a Gene Ontology biological process

Genes (11):
asb-1, asb-2, asg-1, asg-2, atp-3, atp-5, cox-5B, cyc-1, F58F12.1, unc-32, Y82E9BR.3

Gene set: ATP synthesis coupled proton transport (GO:0015986)
